WP1280 Keap1 Nrf2
Rattus norvegicus, miEAA, miRWalk Pathways mature

microRNAs (6):
- rno-miR-494-3p
- rno-let-7e
- rno-let-7e-5p
- rno-let-7d-5p
- rno-let-7a-5p
- rno-miR-21-5p
